Organism: Pseudomonas aeruginosa PAO1
Source: iModulonDB, dataset precise364
Method: independent component analysis of an RNA expression compendium
Expression variance explained: 0.60%

Member genes:
- PA0744: enoyl-CoA hydratase [Lipid transport and metabolism]
- PA0745: enoyl-CoA hydratase [Lipid transport and metabolism]
- PA0746: acyl-CoA dehydrogenase [Lipid transport and metabolism]
- PA0747: aldehyde dehydrogenase [Energy production and conversion]
- PA0793: hypothetical protein [Function unknown]
- prpC (PA0795): methylcitrate synthase [Energy production and conversion]
- prpB (PA0796): 2-methylisocitrate lyase [Carbohydrate transport and metabolism]
- PA0797: transcriptional regulator [Transcription]
- bfrB (PA3531): bacterioferritin [Inorganic ion transport and metabolism]
- PA3568: propionyl-CoA synthetase [Lipid transport and metabolism]
- mmsB (PA3569): 3-hydroxyisobutyrate dehydrogenase [Lipid transport and metabolism]
- mmsA (PA3570): methylmalonate-semialdehyde dehydrogenase [Energy production and conversion]
- PA3709: major facilitator superfamily transporter [Amino acid transport and metabolism]
- PA3710: GMC-type oxidoreductase [Amino acid transport and metabolism]
- PA4139: hypothetical protein

iModulon: MmsR iModulon
Regulator: PrpR or MmsR
Function: Carnitine catabolism
Category: Amino Acid and Nucleotide Biosynthesis
Overlap with the known regulon: precision 40%, recall 75%
